# photoreceptor cell R8 stalk

Organism: Drosophila melanogaster
Source: FlyBase phenotype annotations (phenotypic class, or the anatomical structure affected)

Any eye photoreceptor cell stalk (FBbt:00005883) that is part of some photoreceptor cell R8 (FBbt:00004227).

Genes whose perturbation gives this phenotype (2):
- NetB (Netrin-B): NetB<tm> PMID:22794263
- fra (frazzled): fra<3> (somatic clone) PMID:22794263

Identifier: FBbt:00005891
Parent terms: is a eye photoreceptor cell stalk; part of photoreceptor cell R8
